Transcription factor: ASCL4 (achaete-scute family bHLH transcription factor 4)
Species: Homo sapiens
Database: ChEA3 tissue library, pancreas
Content: genes co-expressed with the factor in samples of this tissue

Co-expressed genes (300):
CACNA1S, CPNE6, KCNA1, SLC24A4, GABRG3, GRAMD4P5, ADCY2, AC006499.6, PRMT8, CLN8, RPL23AP82, STK33, CYB5R4, ZNF667, CYB5R5, ACSL6, AC105342.1, INO80C, GLIPR1L2, CLN5, ACSM5P1, ZKSCAN3, LILRB5, SPATA31E2P, NEGR1,
SLC27A5, SLCO1A2, PCSK5, ZNF470, GRIA1, FEM1A, KLHL33, TOGARAM2, KLRD1, NPFFR1, SLC7A15P, GSTO2, REXO1L1P, ROCK1P1, MTRFR, MGAT4C, CHAT, CYP4A11, C12orf76, DLGAP2, TPD52L1, ALOX15P2, USP17L2, SLC14A2, OR7E94P,
RP11-12A20.6, ABCD1P2, FGF13, ERVW-1, CT476828.21, CT476828.5, SRRM4, LRTM2, C12orf60, CFAP92, RP11-169L17.3, AC008072.1, KIAA2012, MCF2L2, CSMD1, SPATA31B1P, PCDHA4, DNM1P51, ELOC, ZNF562, NTRK3, GADL1, TCP10L3, SHISA9, CAPS2,
SPATA31E1, KLF8, CDH8, SPATA31A3, RP11-402K9.1, GOSR1, CCDC125, GALR1, SYNPO2L, USP17L23, CLUHP5, ALG11, GRM6, RP5-1000K24.2, CT476828.20, HLA-L, MED9, KYNU, TVP23A, DCHS2, TEX9, RP11-432M8.5, LMAN1L, RP11-25D10.2, AC008132.13,
ZNF670-ZNF695, CICP11, FAM90A2P, OTOG, RP11-726G1.1, ANTXRL, KIN, C16orf78, HNRNPA1P54, AL023806.1, CCDC122, TPH2, KCNB1, ASB4, FAM221A, CECR7, RP11-822E23.6, KRT71, GRIN2B, OR11A1, GOLGA8R, RP11-124L9.2, PATE4, ZAN, SLC22A25,
DNM1P34, ABCA9, WDR89, SPATA31A7, DNAJB8, TTC7B, MSANTD1, ZNF200, TTC34, FAM47E, TBC1D29P, SHC4, RP13-580B18.2, ZNF426, ZNF844, POU2AF1, APOL4, AKR1B15, COL20A1, RP11-10O17.1, LRRTM4, SUCLG2P4, RP5-1128N12.2, PPP5D1P, RP11-104C4.2,
ABCB10P1, NPAP1P4, IGFL4, DNAH11, CSPG4P12, AC009299.4, KCNV1, OR9G3P, RP11-548K12.5, SMAD2, PRAMEF4, SFTPB, BPIFA3, REXO1L6P, CCDC144NL, DMRTC2, POTEC, PDE12, FGGY, ZC3H11D, MED15P1, SSTR2, CTCFL, ZNF646P1, SIGLEC21P,
XKR4, NOS2P3, SIGLEC8, CA5A, USP17L15, TCTN1, ZIC4, CCDC127, NOBOX, SLC22A12, CLUHP4, ACBD7, RP11-395L14.13, ADH4, SLC29A4P2, SLC2A5, RGR, MTO1, RP11-554D14.1, DUX4L34, SLC6A10P, SERPINA13P, KRT42P, AC127383.1, PINLYP,
EPS15P1, RP11-114H7.2, CKBP1, RP11-9J18.1, ANKRD20A19P, RP11-690C23.4, KIR3DX1, CHP2, USP17L7, OPHN1, AZGP1P1, USP6, PRNT, BX004987.1, RP11-74M13.4, TBC1D28, LINC00680, CMSS1, EFCAB12, PPP1R26P2, B4GALNT2, RP11-775L16.1, CFAP69, HELB, DRC11L,
DUX4L26, MOXD2P, CICP8, FYB2, GOLGA8F, GRIK4, SPATA31D4, GJA8, HTRA4, C4orf50, FPGT-TNNI3K, RILPL2, RP11-536C10.21, MYH13, CETN1, MROH4P, UCMA, OR7D4, MED15P7, FAM47A, CH507-254M2.6, MYO15A, SLC6A6P1, MTND2P20, PLA2G2F,
SPATA31D5P, ACE3P, TTC24, GAPDHP53, MYORG, GLB1L3, ST8SIA5, CLUHP11, UROC1, ZNF445, OR2T27, ADAM6, DNAAF4, FOXD4L5, SULT1C5P, RYR3, KCNJ15, TBXT, PHKG1P2, MYO5BP3, GOLGA6L22, RDH16, KCNT1, CPN2, SRD5A1,
UBQLN3, LECT2, SMG1P7, ZNF788P, WTIP, DMRTB1, OR10U1P, OR4K3, RP5-1063M23.3, TLR12P, BAGE2, SPMIP8, GOT1L1, RP11-307A17.2, CYP2G2P, C4BPB, HTN1, ARL10, MPPED2, MPP4, PLCG2, ZNF519, MYCLP2, CCDC30, RP11-452D2.2
